tRNA thio-modification
Candida albicans SC5314, Gene Ontology annotations

The addition a sulfur atom to a nucleotide in a tRNA molecule.

Identifier: GO:0034227
Synonyms: tRNA thiolation
Parent terms: is a tRNA modification
Child terms with annotated genes: tRNA wobble position uridine thiolation (6); mitochondrial tRNA thio-modification (1)
Aspect: biological process
Evidence codes: IEA electronic annotation

Genes annotated directly (1):
- CAALFM_C111160CA (ubiquitin-related modifier): acts upstream of or within, IEA

Further genes annotated to more specific terms (6):
CAALFM_C114330WA CAALFM_C209960WA CAALFM_C401500WA NCS2 SPL1 UBA4
